# KNS60

Organism: Homo sapiens
Source: Harmonizome dataset CCLE Cell Line Gene Expression Profiles
Set type: cell line
Association: gene-cell line associations by differential expression of gene across cell lines
Measurement: gene expression by microarray

cell line derived from central_nervous_system (Cancer Cell Line Encyclopedia)

High expression (151):
LOC100506371, SLC6A1, GALNT16, MAP3K7CL, ATP13A2, LINC01561, TDRG1, SSC4D, ARMH4, NOG, SLC13A5, DPT, TFDP3, DPPA4, WDR70, LOC100289361, LINC00312, HAO1, CCNYL2, ARL15, DNAH11, CHURC1, TEX29, LINC02860, RARRES2,
CFAP58, SIGLECL1, TEX11, CCL7, MAGEA11, EZHIP, XIRP1, TTBK2, FILIP1L, DENND2B, CDH13, KRT35, TMEM14C, STEAP3, FAM9B, PPP4R3C, LOC729970, GDF5, TMEM231, SYCE1L, EFHC1, LINC00619, GXYLT2, PDIA3, MUC15,
PTPN21, CCDC89, PLPP4, TENM1, ADGRE1, CLEC3B, AVEN, LOC100506258, EXOC3-AS1, SERTAD4-AS1, PCDHB8, RSRC1, PKD1L1-AS1, RNF17, ZNF23, MARCHF3, C5orf34, STX8, SGCA, KCNH1, PRKN, ADAM12, FHAD1, OLFML2B, EFEMP1,
MSTN, NKX2-3, UGT3A1, FMR1NB, NDUFS4, AXDND1, LOXL1, MRPL33, PAGE4, NLRP9, HHAT, F8, PXDN, EMC4, BCL10, LRRC57, LDHC, SSX5, SHOX2, ILDR2, MIF4GD, DNAJC21, TUBA3C, DPP8, NXF5,
JAM2, GLT8D2, ANO3, FLJ31356, ICE1, MMP19, ATP10D, MAGEA8, CPLANE1, EMC7, MOK, GLB1L3, LMCD1, NADK2, LOC100507507, HPS1, WDR11, CHST14, NME8, DAP, MED10, SPATA31D1, DACT1, LDHAL6B, LOC100507599,
HSPB3, OR51E2, ADAM21, ADA2, TRIM36, NSAP11, TENM2, MEGF10, ANKRD26P3, CCDC140, PCDHB13, CEP162, MPLKIP, ZNF365, ADAMTSL1, MPP4, DPCD, LOC100132891, TRPC1, BBS10, P4HA2, GAS6, MFSD1, ABCG5, PXT1,
MGC24103

Low expression (194):
WDR20, EMC9, POU1F1, MARK2, NEDD8, RNF31, LIPI, NUP50, RABGGTA, PIGH, OTUB1, E4F1, LARP1, DCAF11, GMPR2, SPOUT1, PRDM10, SLC9A2, MED18, AJAP1, LOC151121, FAAP100, LIG3, ABRA, IPO4,
NFRKB, C16orf89, TINF2, UBE2O, SNX5, ADH1C, KHNYN, DHX8, RNASE7, PKDREJ, DNAJC7, ITGA2B, MMP17, SBF1, PPP6R2, ZNF37A, SSBP4, DHRS4-AS1, NEFM, BRD1, TUBGCP6, PIM3, KRTAP1-1, CHMP4A, TMCO6,
CHCHD10, CA5BP1, LOC100507513, LOC286370, SDR39U1, GRWD1, ANO1, TRAF5, PPP6R1, C21orf91, IMPG1, USP7, OTOGL, SIRPG, PIP4P1, SRMS, SIRAL2, REX1BD, BCAS1, CFAP161, RBBP6, RGN, ZBED4, VWA5B2, PGLYRP2,
CTDP1, FUZ, AMER2, VRK2, GDAP1L1, GIMAP7, RPS6KB2, SCAF8, RNF32, PTPN5, TM9SF1, DAB2IP, SNTG2, ATP5F1B, IGHM, DLL3, KRT72, NSUN5, KLK9, KRTDAP, ZNF768, NDUFA13, CCDC196, CAPN10, ASCL2,
ACE, DYDC2, ZBTB2, TLX3, CLEC12A, PGAM2, USP36, ARL14, DHX34, TGM1, TMEM213, CHADL, TERB2, C11orf87, UNC79, CRHR1, PPTC7, PROX2, SLC18A1, GALT, KAT6A, PPIE, CNMD, SCP2D1, ATXN7L3,
BCORL1, MRPS18C, TREML1, ABCA7, BNIPL, RPRD1A, PSME1, RERG, CRTAM, NUFIP2, TRABD, SCFD2, TSFM, BCAR4, ANKRD60, PBOV1, GGT6, SLC30A2, FOXE1, PTK2B, PPP1R3A, SAMD12, KLHL8, ACO2, SLC25A39,
C19orf47, ATP5MG, PAK6-AS1, PRMT8, LOC441204, AGXT, C17orf67, LOC339593, SFRP1, GALP, NUFIP1, TNNC2, ATXN10, ALOX5, DAPL1, ZNHIT3, GNGT1, F5, DMRTB1, BRS3, B3GAT1-DT, EIF4A3, TMEM216, FOXN1, B4GALNT4,
MAS1L, DDX51, SLC20A2, FBXO30, SNRNP70, MED24, ST7-OT4, NRTN, FUBP1, C3orf49, FAM215A, DDX31, KCNA7, KRT6C, C10orf53, WDR86, GZMK, TTC5, DHRSX
